Organism: Homo sapiens
Source: GenCC gene-disease validity submissions

Genes (1):
- NPHP4 (nephrocystin 4): strong (autosomal recessive, Labcorp Genetics (formerly Invitae)) PMID:12205563 PMID:21866095; definitive (autosomal recessive, G2P)

Disease: Senior-Loken syndrome 4
Identifier: MONDO:0011756
